Organism: Candida albicans SC5314
Source: Candida Genome Database phenotype annotations

Genes whose perturbation gives this phenotype (1):
- PEP12 (SNAP receptor): null, homozygous diploid, classical genetics, mutant vacuoles fail to stain with FM-64 PMID:20023068

Phenotype: endocytosis: absent
The uptake and delivery of external materials or membrane constituents by the invagination of a small region of the plasma membrane to form a new membrane-bounded vesicle.
